mitotic spindle (GO:0072686)
Caenorhabditis elegans, WormEnrichr library GO Cellular Component GeneRIF

Set type: genes linked to the term through PubMed papers that mention both

Genes (109):
air-1, air-2, ajm-1, apc-2, apr-1, aspm-1, bar-1, bmk-1, bub-1, bub-3, cdc-48.1, cdk-1, ced-10, chc-1, che-10, clk-2, cls-1, cls-2, cls-3, cmd-1, csnk-1, cul-2, cwn-1, cyb-1, cyb-3,
cyk-4, dhc-1, dhc-3, dnc-1, dyn-1, dyrb-1, efa-6, fzr-1, goa-1, gpr-1, gpr-2, grdn-1, gsk-3, gsp-1, gsp-2, hcp-1, hcp-2, klc-2, klp-15, klp-16, klp-18, klp-19, klp-7, let-92, let-99,
lin-23, lin-41, lin-5, lis-1, mdf-1, mdf-2, mei-1, mei-2, mel-26, mom-5, ndc-80, nmy-2, npp-3, npp-5, ostd-1, paa-1, par-1, par-2, par-3, par-4, pch-2, pig-1, pkc-3, plk-1, pph-6,
ppk-1, pptr-2, rab-11.1, rac-2, rack-1, ran-1, rsa-1, rsa-2, sas-4, sas-5, sas-6, sas-7, sdn-1, sel-10, sep-1, ska-1, spd-1, spd-2, spd-5, spdl-1, src-1, sun-1, sys-1, tac-1, tbg-1,
tcc-1, tpxl-1, ubxn-2, wrm-1, zen-4, zyg-1, zyg-11, zyg-8, zyg-9
